Organism: Homo sapiens
Source: Harmonizome dataset Pathway Commons Protein-Protein Interactions
Set type: interacting protein
Association: protein-protein associations from low-throughput or high-throughput protein-protein interaction data
Measurement: association by data aggregation

Genes (267):
AAK1, ABL1, ABL2, ACOX3, ACTB, ACTN4, ACVR1, ACVR1B, ACVR2B, ADAM28, ADCK1, ADCYAP1R1, ADK, ADORA2A, AFF4, AGAP2, AHRR, ALDOA, ALPK3, ANAPC5, ANAPC7, ANP32A, ANXA2, AP2A1, AP2B1,
AP2M1, ARAF, ARHGAP32, ATAD3B, ATF2, ATP5F1A, ATP5F1B, ATP5F1C, AURKA, AURKB, AZI2, BMP2K, BMPR1A, BRAF, BRD3, BRD4, BTK, C2CD5, CAD, CAMK2B, CAMK2D, CAMK2G, CAMKK2, CAV1, CBL,
CCNH, CDC37, CDC42, CDK1, CDK12, CDK13, CDK2, CDK5, CDK7, CDK9, CHUK, CLK1, COQ8A, CRK, CRKL, CSK, CSNK1A1, CSNK1D, CSNK1E, CSNK1G1, CSNK1G3, CSNK2A1, CSNK2A2, CSNK2B, DCK,
DCTPP1, DDR1, DNAJA3, DNAL4, DNM1, DNM2, DNM3, DOK1, DOK2, DYNLL1, DYNLT1, DYRK1A, EHD4, EIF2AK1, EIF2AK4, EIF3J, EPB41L1, EPHB1, EPHB2, EPHB4, FER, FGFR1, FRS2, FRS3, FRYL,
FYN, G3BP1, GAB1, GAB2, GAK, GAPVD1, GFPT1, GIPC1, GRAMD1A, GRB2, GSK3A, GSK3B, H3-4, H4C6, HCK, HIPK1, HNRNPU, HRNR, HSP90AA1, HSP90AB1, HSPA4, IKBKB, IKBKG, INPPL1, IRS1,
IRS2, JAK1, JAK2, KIDINS220, KIT, LIMK1, LIMK2, LSM14A, LYN, MAGED1, MAP2K2, MAP3K11, MAP3K2, MAP3K3, MAP3K4, MAP4K2, MAP4K5, MAPK1, MAPK14, MAPK3, MAPK6, MAPK9, MARK1, MARK2, MARK3,
MARK4, MATK, MELK, MLLT1, MNAT1, MTOR, MYCN, NCK2, NEDD4, NEDD4L, NEK11, NEK9, NGF, NGFR, NLK, NQO2, NTF3, PAK4, PDE4A, PDHA1, PDPK1, PHLDA3, PIAS2, PIK3CA, PIK3R1,
PIP4K2C, PKMYT1, PKN1, PKN3, PLCG1, PLCG2, PLK4, PRKAA1, PRKAB1, PRKAB2, PRKCA, PRKCB, PRKCD, PRKCQ, PRKD2, PRKDC, PTK2, PTK2B, PTPN1, PTPN11, PTPN12, PTPN18, PTPN22, PTPN6, PTPRB,
PTPRC, PTPRG, PTPRJ, PTPRO, RAC1, RAP1A, RAPGEF1, RASA1, RASGRF1, RGS19, RHOA, RHOB, RHOC, RHOG, RIPK2, RIT1, RIT2, RPS6KA1, RPS6KA2, RPS6KA3, RUSC1, SACK1A, SEC16A, SGSM3, SH2B1,
SH2B2, SHC1, SHC2, SHC3, SIK2, SIK3, SLK, SORBS1, SOS1, SP1, SPEG, SQSTM1, SRC, SRRM2, SSB, STAT3, STK16, SYK, TANK, TAOK1, TAOK3, TBK1, TBKBP1, TEC, TESK2,
TGFBR1, TMEM94, TMX1, TNFRSF14, TNIK, TNK1, TNK2, TRAF6, TTN, TUBA1B, TYK2, UBB, UBC, ULK1, ULK3, WEE1, YES1

Gene set: NTRK1
neurotrophic tyrosine kinase, receptor, type 1. This gene encodes a member of the neurotrophic tyrosine kinase receptor (NTKR) family. This kinase is a membrane-bound receptor that, upon neurotrophin binding, phosphorylates itself and members of the MAPK pathway. The presence of this kinase leads to cell differentiation and may play a role in specifying sensory neuron subtypes. Mutations in this gene have been associated with congenital insensitivity to pain, anhidrosis, self-mutilating behavior, mental retardation and cancer. Alternate transcriptional splice variants of this gene have been found, but only three have been characterized to date. [provided by RefSeq, Jul 2008] (NCBI Entrez Gene Database, 4914)
Link: http://www.ncbi.nlm.nih.gov/gene/4914
